Phenotype: resistance to chemicals: decreased (thymol)
Species: Saccharomyces cerevisiae S288C
Database: Saccharomyces Genome Database phenotype annotations
Parent terms: is a resistance to chemicals: decreased

Genes whose perturbation gives this phenotype (48):
- RPL27A (60S ribosomal protein eL27 RPL27A): null, systematic mutation set, supersensitive, with 70% or greater reduction in colony size in at least two replicates at sub-inhib PMID:23718894
- KES1 (oxysterol-binding protein KES1): null, systematic mutation set, supersensitive, with 70% or greater reduction in colony size in at least two replicates at sub-inhib PMID:23718894
- RPL19A (60S ribosomal protein eL19 RPL19A): null, systematic mutation set, supersensitive, with 70% or greater reduction in colony size in at least two replicates at sub-inhib PMID:23718894
- BCK1 (mitogen-activated protein kinase kinase kinase BCK1): null, classical genetics PMID:18486603
- RPL9B (60S ribosomal protein uL6 RPL9B): null, systematic mutation set, supersensitive, with 70% or greater reduction in colony size in at least two replicates at sub-inhib PMID:23718894
- SNF6 (Snf6p): null, systematic mutation set, supersensitive, with 70% or greater reduction in colony size in at least two replicates at sub-inhib PMID:23718894
- ELO3 (fatty acid elongase ELO3): null, classical genetics, supersensitive at sub-inhibitory concentrations PMID:23718894; null, systematic mutation set, supersensitive, with 70% or greater reduction in colony size in at least two replicates at sub-inhib PMID:23718894
- SSN3 (cyclin-dependent serine/threonine protein kinase SSN3): null, classical genetics, supersensitive at sub-inhibitory concentrations PMID:23718894; null, systematic mutation set, supersensitive, with 70% or greater reduction in colony size in at least two replicates at sub-inhib PMID:23718894
- RLF2 (Rlf2p): null, systematic mutation set, supersensitive, with 70% or greater reduction in colony size in at least two replicates at sub-inhib PMID:23718894
- SRB8 (Srb8p): null, classical genetics, supersensitive at sub-inhibitory concentrations PMID:23718894; null, systematic mutation set, supersensitive, with 70% or greater reduction in colony size in at least two replicates at sub-inhib PMID:23718894
- SNF2 (SWI/SNF catalytic subunit SNF2): null, systematic mutation set, supersensitive, with 70% or greater reduction in colony size in at least two replicates at sub-inhib PMID:23718894
- ZUO1 (zuotin): null, systematic mutation set, supersensitive, with 70% or greater reduction in colony size in at least two replicates at sub-inhib PMID:23718894
- RIC1 (Ric1p): null, systematic mutation set, supersensitive, with 70% or greater reduction in colony size in at least two replicates at sub-inhib PMID:23718894
- SRB5 (Srb5p): null, classical genetics, supersensitive at sub-inhibitory concentrations PMID:23718894; null, systematic mutation set, supersensitive, with 70% or greater reduction in colony size in at least two replicates at sub-inhib PMID:23718894
- TEF4 (translation elongation factor EF1B gamma): null, systematic mutation set, supersensitive, with 70% or greater reduction in colony size in at least two replicates at sub-inhib PMID:23718894
- ERG5 (C-22 sterol desaturase): null, systematic mutation set, supersensitive, with 70% or greater reduction in colony size in at least two replicates at sub-inhib PMID:23718894
- VPS61 (Dubious open reading frame; unlikely to encode a functional protein, based on available experimental and comparative sequence data; not conserved in closely related Saccharomyces species; 4% of ORF overlaps the verified gene RGP1; deletion causes a vacuolar protein sorting defect): null, systematic mutation set, supersensitive, with 70% or greater reduction in colony size in at least two replicates at sub-inhib PMID:23718894
- MRPL28 (mitochondrial 54S ribosomal protein mL40 MRPL28): null, systematic mutation set, supersensitive, with 70% or greater reduction in colony size in at least two replicates at sub-inhib PMID:23718894
- GTR1 (Rag GTPase GTR1): null, systematic mutation set, supersensitive, with 70% or greater reduction in colony size in at least two replicates at sub-inhib PMID:23718894
- SLT2 (mitogen-activated serine/threonine-protein kinase SLT2): null, classical genetics PMID:18486603
- NCS2 (Ncs2p): null, systematic mutation set, supersensitive, with 70% or greater reduction in colony size in at least two replicates at sub-inhib PMID:23718894
- HSC82 (Hsp90 family chaperone HSC82): null, systematic mutation set, supersensitive, with 70% or greater reduction in colony size in at least two replicates at sub-inhib PMID:23718894
- URM1 (ubiquitin-related modifier URM1): null, systematic mutation set, supersensitive, with 70% or greater reduction in colony size in at least two replicates at sub-inhib PMID:23718894
- EST3 (telomerase subunit EST3): null, classical genetics, supersensitive at sub-inhibitory concentrations PMID:23718894; null, systematic mutation set, supersensitive, with 70% or greater reduction in colony size in at least two replicates at sub-inhib PMID:23718894
- MRC1 (chromatin-modulating protein MRC1): null, systematic mutation set, supersensitive, with 70% or greater reduction in colony size in at least two replicates at sub-inhib PMID:23718894
- ERD1 (Erd1p): null, systematic mutation set, supersensitive, with 70% or greater reduction in colony size in at least two replicates at sub-inhib PMID:23718894
- DIA2 (DNA-binding SCF ubiquitin ligase subunit DIA2): null, systematic mutation set, supersensitive, with 70% or greater reduction in colony size in at least two replicates at sub-inhib PMID:23718894
- TRM13 (tRNA:m4X modification enzyme): null, systematic mutation set, supersensitive, with 70% or greater reduction in colony size in at least two replicates at sub-inhib PMID:23718894
- VPS5 (sorting nexin 1): null, systematic mutation set, supersensitive, with 70% or greater reduction in colony size in at least two replicates at sub-inhib PMID:23718894
- KRE28 (Kre28p): null, systematic mutation set, supersensitive, with 70% or greater reduction in colony size in at least two replicates at sub-inhib PMID:23718894
- CAX4 (dolichyldiphosphatase): null, classical genetics, supersensitive at sub-inhibitory concentrations PMID:23718894; null, systematic mutation set, supersensitive, with 70% or greater reduction in colony size in at least two replicates at sub-inhib PMID:23718894
- HEK2 (Hek2p): null, systematic mutation set, supersensitive, with 70% or greater reduction in colony size in at least two replicates at sub-inhib PMID:23718894
- TOF1 (Tof1p): null, systematic mutation set, supersensitive, with 70% or greater reduction in colony size in at least two replicates at sub-inhib PMID:23718894
- NUP133 (Nup133p): null, systematic mutation set, supersensitive, with 70% or greater reduction in colony size in at least two replicates at sub-inhib PMID:23718894
- PHO4 (phosphate-sensing transcription factor PHO4): null, systematic mutation set, supersensitive, with 70% or greater reduction in colony size in at least two replicates at sub-inhib PMID:23718894
- RPL12B (60S ribosomal protein uL11 RPL12B): null, systematic mutation set, supersensitive, with 70% or greater reduction in colony size in at least two replicates at sub-inhib PMID:23718894
- RPS18B (40S ribosomal protein uS13 RPS18B): null, systematic mutation set, supersensitive, with 70% or greater reduction in colony size in at least two replicates at sub-inhib PMID:23718894
- MRE11 (MRX complex nuclease subunit): null, classical genetics, supersensitive at sub-inhibitory concentrations PMID:23718894; null, systematic mutation set, supersensitive, with 70% or greater reduction in colony size in at least two replicates at sub-inhib PMID:23718894
- EST2 (telomerase reverse transcriptase): null, classical genetics, supersensitive at sub-inhibitory concentrations PMID:23718894; null, systematic mutation set, supersensitive, with 70% or greater reduction in colony size in at least two replicates at sub-inhib PMID:23718894
- BUD23 (18S rRNA (guanine1575-N7)-methyltransferase): null, systematic mutation set, supersensitive, with 70% or greater reduction in colony size in at least two replicates at sub-inhib PMID:23718894
- XRN1 (chromatin-binding exonuclease XRN1): null, classical genetics, supersensitive at sub-inhibitory concentrations PMID:23718894; null, systematic mutation set, supersensitive, with 70% or greater reduction in colony size in at least two replicates at sub-inhib PMID:23718894
- MTC7 (Mtc7p): null, systematic mutation set, supersensitive, with 70% or greater reduction in colony size in at least two replicates at sub-inhib PMID:23718894
- ISW1 (chromatin-remodeling ATPase ISW1): null, systematic mutation set, supersensitive, with 70% or greater reduction in colony size in at least two replicates at sub-inhib PMID:23718894
- ERG28 (Erg28p): null, systematic mutation set, supersensitive, with 70% or greater reduction in colony size in at least two replicates at sub-inhib PMID:23718894
- CRD1 (cardiolipin synthase): null, systematic mutation set, supersensitive, with 70% or greater reduction in colony size in at least two replicates at sub-inhib PMID:23718894
- ZEO1 (Zeo1p): null, systematic mutation set, supersensitive, with 70% or greater reduction in colony size in at least two replicates at sub-inhib PMID:23718894
- MFT1 (Mft1p): null, systematic mutation set, supersensitive, with 70% or greater reduction in colony size in at least two replicates at sub-inhib PMID:23718894
- GUP1 (O-acyltransferase): null, systematic mutation set, supersensitive, with 70% or greater reduction in colony size in at least two replicates at sub-inhib PMID:23718894
